GO term: positive regulation of ossification
Species: Canis lupus familiaris
Database: Gene Ontology annotations
Description: Any process that activates or increases the frequency, rate or extent of ossification, the formation of bone or of a bony substance or the conversion of fibrous tissue or of cartilage into bone or a bony substance.
Identifier: GO:0045778
Synonyms: positive regulation of bone biosynthesis; positive regulation of bone formation; up regulation of ossification; up-regulation of ossification; upregulation of ossification
Parent terms: is a regulation of ossification; is a positive regulation of multicellular organismal process
Regulates: positively regulates ossification
Child terms with annotated genes: positive regulation of bone mineralization (19)
Aspect: biological process
Evidence codes: IBA biological aspect of ancestor; IEA electronic annotation

Genes annotated directly (1):
- NELL1 (neural EGFL like 1): involved in, IBA; IEA

Genes annotated directly: involved in, IEA (5):
- BMP4 (bone morphogenetic protein 4)
- BMPR2 (bone morphogenetic protein receptor type 2)
- SOX11 (SRY-box transcription factor 11)
- WNT5A (Wnt family member 5A)
- ZBTB16 (zinc finger and BTB domain containing 16)

Further genes annotated to more specific terms (17):
- ACTN3 (actinin alpha 3)
- ACVR1 (activin A receptor type 1)
- ALOX5 (arachidonate 5-lipoxygenase)
- ATRAID (all-trans retinoic acid induced differentiation factor)
- BMP7 (bone morphogenetic protein 7)
- BMPR1A (bone morphogenetic protein receptor type 1A)
- CCN1 (cellular communication network factor 1)
- FBN2 (fibrillin 2)
- FZD9 (frizzled class receptor 9)
- GPM6B (glycoprotein M6B)
- ISG15 (ISG15 ubiquitin like modifier)
- KL (klotho)
- OSR1 (odd-skipped related transcription factor 1)
- PKDCC (protein kinase domain containing, cytoplasmic)
- PTH (parathyroid hormone)
- SLC8A1 (solute carrier family 8 member A1)
- TMEM119 (transmembrane protein 119)
